Fanconi anemia
Saccharomyces cerevisiae S288C, Alliance of Genome Resources disease annotations

A congenital hypoplastic anemia characterized by progressive pancytopenia with bone marrow failure, variable congenital malformations and predisposition to develop hematological or solid tumors. It is a result of a genetic defect in a cluster of proteins responsible for DNA repair.

Identifier: DOID:13636
Synonyms: Fanconi's anaemia; Fanconi's anemia; Fanconi anaemia; Fanconi anemias; Fanconi hypoplastic anemia; Fanconi pancytopenia
Parent terms: is a congenital hypoplastic anemia; is a DNA Repair-Deficiency Disorders
Child terms with annotated genes: Fanconi anemia complementation group R (1); Fanconi anemia complementation group Q (1)
Evidence codes: IEA electronic annotation; IMP mutant phenotype; ISS sequence or structural similarity

Associated genes (3):
- GTT2 (glutathione transferase GTT2): implicated via orthology, IEA based on GSTT1 (Hsa)
- MPH1 (3'-5' DNA helicase): implicated, IMP PMID:32386601; ISS based on FANCM (Hsa) PMID:32386601
- RAD1 (ssDNA endodeoxyribonuclease RAD1): implicated, ISS based on ERCC4 (Hsa) PMID:29660012 | implicated via orthology, IEA based on xpf-1 (Cel)

Further genes annotated to more specific terms (1):
RAD51
